Organism: Canis lupus familiaris
Source: Gene Ontology annotations
Aspect: biological process
Evidence codes: IEA electronic annotation

Genes annotated directly (1):
- RGS2 (regulator of G protein signaling 2): involved in, IEA

GO term: regulation of adenylate cyclase-inhibiting adrenergic receptor signaling pathway
Any process that modulates the frequency, rate or extent of an adenylate cyclase-inhibiting adrenergic receptor signaling pathway activity. An adrenergic receptor signaling pathway is the series of molecular signals generated as a consequence of an adrenergic receptor binding to one of its physiological ligands.
Identifier: GO:0071877
Synonyms: regulation of adrenergic receptor signaling pathway; regulation of adrenergic receptor signalling pathway
Parent terms: is a regulation of G protein-coupled receptor signaling pathway
Regulates: regulates adenylate cyclase-inhibiting adrenergic receptor signaling pathway
